Organism: Mus musculus
Source: miEAA, GO Annotations indirect mature

microRNAs (5):
- mmu-miR-15a-5p
- mmu-miR-181a-5p
- mmu-miR-1843a-5p
- mmu-miR-5113
- mmu-let-7b-5p

microRNA set: regulation of MAPK export from nucleus (GO:0071701)
